positive regulation of collagen catabolic process
Rattus norvegicus, Gene Ontology annotations

Any process that activates or increases the frequency, rate or extent of collagen catabolism. Collagen catabolism is the proteolytic chemical reactions and pathways resulting in the breakdown of collagen in the extracellular matrix.

Identifier: GO:0120158
Synonyms: positive regulation of collagen breakdown; positive regulation of collagen catabolism; positive regulation of collagen degradation; up regulation of collagen catabolic process; up-regulation of collagen catabolic process; upregulation of collagen catabolic process
Parent terms: is a positive regulation of catabolic process; is a regulation of collagen catabolic process; is a positive regulation of collagen metabolic process
Regulates: positively regulates collagen catabolic process
Aspect: biological process
Evidence codes: ISO sequence orthology

Genes annotated directly (2):
- Idua (alpha-L-iduronidase): acts upstream of or within, ISO
- Vsir (V-set immunoregulatory receptor): involved in, ISO
